Organism: Homo sapiens
Source: Gene Ontology annotations
Aspect: biological process
Evidence codes: IDA direct assay

Genes annotated directly (1):
- RALBP1 (ralA binding protein 1): involved in, IDA PMID:10924126

GO term: doxorubicin transport
The directed movement of a doxorubicin into, out of or within a cell, or between cells, by means of some agent such as a transporter or pore.
Identifier: GO:1900753
Synonyms: (1S,3S)-3,5,12-trihydroxy-3-(hydroxyacetyl)-10-methoxy-6,11-dioxo-1,2,3,4,6,11-hexahydrotetracen-1-yl 3-amino-2,3,6-trideoxy-alpha-L-lyxo-hexopyranoside transport
Parent terms: is a organic hydroxy compound transport; is a nitrogen compound transport; is a glycoside transport
